Gene set: increased plasma cell number
Species: Mus musculus (genes given as human orthologs)
Database: Harmonizome dataset MPO Gene-Phenotype Associations
Description: greater number of terminally differentiated, post-mitotic, short-lived cells of the B cell lineage devoted to producing large amounts of immunoglobulin (Mammalian Phenotype Ontology, MP_0008097)
Link: http://www.informatics.jax.org/searches/Phat.cgi?id=MP:0008097
Set type: phenotype
Association: gene-phenotype associations from phenotyping studies of knockout mice
Measurement: association by various assays depending on phenotype

Genes (25):
CEBPE, JAK1, PRKDC, WAS, LYN, FASLG, FBN1, ESR1, MADCAM1, PTPN6, FAS, ETS1, IL10, RASSF5, IL2, RASGRP1, TNIP1, LILRB4, TANK, IGHM, ZC3H12A, PTPRC, ICOS, LAT, IL2RB
